Organism: Dictyostelium discoideum
Source: Gene Ontology annotations
Aspect: molecular function
Evidence codes: IDA direct assay; IEA electronic annotation

Genes annotated directly (2):
- ftcd (hypothetical protein): enables, IEA
- grlL (G-protein-coupled receptor family 3 protein 11): enables, IDA PMID:26906738; IDA PMID:29799847

GO term: folic acid binding
Binding to folic acid, pteroylglutamic acid. Folic acid is widely distributed as a member of the vitamin B complex and is essential for the synthesis of purine and pyrimidines.
Identifier: GO:0005542
Synonyms: folate binding; vitamin B9 binding; vitamin M binding
Parent terms: is a vitamin binding; is a carboxylic acid binding; is a modified amino acid binding; is a heterocyclic compound binding
